Organism: Homo sapiens
Source: ChEA3 tissue library, cervix
Content: genes co-expressed with the factor in samples of this tissue

Co-expressed genes (300):
PPARA, LLNLF-187D8.1, MIR9-1HG, GPR35, GCM1, GPLD1, SLC25A48, AC008686.1, PPIAL4G, NIFKP4, PPIL6, PDE11A, CD3G, CELF5, TBR1, SPATA4, RPS2P45, RHD, SERAC1, DPP6, RPS3AP46, CACNA1A, ZNF483, PSG2, RP4-569D19.5,
SLC26A4, AC083899.1, MYO3B, ELAVL3, OPRK1, ZNF66, LRRC4C, DCLRE1C, RP11-154D6.2, LRRC37A, ICA1L, NOVA1, RIPPLY3, ENPP1, ADRB1, AC091493.1, ABC7-42418200C9.1, UBTFL11, DOK2, FAM76A, DAW1, CTD-2062F14.2, CDKL1, RP5-994D16.11, HMGN1P14,
BTBD7P1, CACNA1E, PAX5, GRIA4, EMCN, ZSWIM1, RAB12, GPM6B, IL1RAPL1, RP11-325O24.5, RP11-350G24.2, RP1-34L19.1, ARHGAP44, ANKS4B, AFMID, LRRC19, TCEANC, USF1, KLHDC1, AC074141.3, AMER3, ZNF284, USP27X, MS4A10, HTATSF1P1,
RP5-928E24.4, FAM110D, ADAMTS18, KCNMB4, RP11-638L3.4, RP11-788M5.3, RPSAP6, RP11-820K3.2, CT45A9, ZNF683, HABP2, DNAJB5P1, FAM234B, MYADML, RNF5P1, CT45A8, OR2A2, FOXJ1, KRT18P36, KB-1980E6.2, ATP5MC2P4, ZNF286B, BCLAF1P2, LYPD4, SCUBE1,
HMGN1P16, GNPTAB, FKBP9P1, RP1-203P18.1, SIX3, SYCP3, CELF4, SRGAP2B, TRIM67, RND2, GAPDHP68, BROX, SHOX, CACNA1D, CBX3P9, PDILT, LMO3, FAM124A, IRX2, RP11-1021N1.1, CCNDBP1, ZNF385D, FBXL17, POU2F3, PAK5,
HMGB3P24, GDF5, EMX2, GBP1P1, U2AF1L4, HNF1B, BAG4, FGF8, AC005086.2, CNDP1, RP11-451G4.2, GLRA1, F8A2, AC004386.4, RP11-475E11.9, RND1, CNR2, ADAM5, ITGAD, TRIM72, GLDN, SLC60A2P1, KCNT1, ZNF688, ITPRIPL1,
GNRHR2P1, ATP8A2, SHROOM1, ASGR1, C9orf78, CPEB1, MTX1LP, SLC15A1, GNG3, TPI1P1, KLK2, MED15P9, PPM1N, SFI1, RP11-266L9.1, SCRG1, ANKRD13D, RP11-483G21.3, PIGX, ALG14, RPL7AP66, CT55, NEUROD1, ZNF578, CEBPZOS,
CTD-2521M24.13, MIGA1, ASPRV1, FOXB1, ZBTB20, RBFOX3, RP11-362F19.2, IPO8P1, CTC1, ZC2HC1C, COMP, MOGAT3, PARD6B, AC000367.1, ZNF792, AICDA, RP11-345J4.3, NKX3-1, KLHL30, ZNF570, GDPGP1, AC002310.17, CALHM1, SHANK1, KLK7,
MMACHC, PCNX2, LIN52, KLLN, CTD-2165H16.3, CTD-3105H18.18, RP11-628J14.1, CNKSR2, CDH7, FOXP2, AC013470.6, BTN3A2, RSRC1, SLC4A1, EFR3B, SARDH, ABC13-48559800H2.1, MSX1, MEMO1, RP11-354K4.1, SLC35G5, SYCE1L, NOVA2, AC006509.7, MS4A4E,
KLHL34, C16orf54, STAG2, SULT1A1, MDGA2, SLC36A3, MIXL1, NEK5, STK31, ADCY9, SLC29A4, AP1M1, PCDH9, IL12RB1, GPATCH2, NUDT4B, NUDT4P2, RP11-24B13.2, AGBL2, IBA57, SLC22A2, KBTBD7, TLCD2, RP11-349N19.2, RP11-29H23.5,
VRK3, TSPOAP1, SLC25A42, DAPL1, MAST3, WBP2NL, TIPE1, METTL16, KLHL33, CRPPA, DPF3, SLC41A2, ERBB3, TPSB2, DPPA4, HEPACAM, RP11-503N18.5, TTC39C, PRR15L, ZNF285, PTGIR, MORN3, ZNF610, CFAP157, SPMIP5,
CCL26, FILIP1, RAB2B, ZNF280B, SYT14, RP11-717K11.2, PLCE1, POPDC2, ARIH1, ZNF514, TRPM8, SLITRK1, ZSCAN4, CD180, ZNF75A, RP11-93O17.2, MUC17, PRCP, CCNC, RBM23, PCDHGB6, GFAP, RSPH10B2, SH3GL3, GPR83

Transcription factor: ZNF333 (zinc finger protein 333)
